M.vrpaaaa
Caenorhabditis elegans, WormBase anatomy annotations

post-embryonic cell of pedigree M.vrpaaaa

Identifier: WBbt:0007199
Parent terms: is a post-embryonic cell

Genes expressed here (1):
- sem-2 (Transcription factor sem-2): WBPaper00038130
